# COG4-congenital disorder of glycosylation

Organism: Homo sapiens
Source: GenCC gene-disease validity submissions

Genes (1):
- COG4 (component of oligomeric golgi complex 4): moderate (autosomal recessive, Ambry Genetics); moderate (autosomal recessive, ClinGen) PMID:15047703 PMID:19494034; strong (autosomal recessive, Labcorp Genetics (formerly Invitae)) PMID:19494034 PMID:21185756; supportive (autosomal recessive, Orphanet) PMID:20301507; 1 more

Identifier: MONDO:0013281
